Organism: Homo sapiens
Source: Harmonizome dataset HMDB Metabolites of Enzymes
Set type: metabolite
Association: protein-metabolite associations by manual literature curation
Measurement: association by literature curation

Genes (34):
- CES1 (carboxylesterase 1)
- CETP (cholesteryl ester transfer protein)
- LIPA (lipase A, lysosomal acid type)
- PNLIP (pancreatic lipase)
- PLB1 (phospholipase B1)
- P4HB (prolyl 4-hydroxylase subunit beta)
- APOC3 (apolipoprotein C3)
- LPL (lipoprotein lipase)
- PNLIPRP1 (pancreatic lipase related protein 1)
- APOB (apolipoprotein B)
- MTTP (microsomal triglyceride transfer protein)
- APOA5 (apolipoprotein A5)
- DGAT1 (diacylglycerol O-acyltransferase 1)
- LIPG (lipase G, endothelial type)
- CPT1A (carnitine palmitoyltransferase 1A)
- PNPLA4 (patatin like domain 4, phospholipase and triacylglycerol lipase)
- MOGAT1 (monoacylglycerol O-acyltransferase 1)
- SLC27A1 (solute carrier family 27 member 1)
- LIPF (lipase F, gastric type)
- LIPC (lipase C, hepatic type)
- CPT2 (carnitine palmitoyltransferase 2)
- MOGAT2 (monoacylglycerol O-acyltransferase 2)
- MGLL (monoglyceride lipase)
- APOA1 (apolipoprotein A1)
- MOGAT3 (monoacylglycerol O-acyltransferase 3)
- DGAT2 (diacylglycerol O-acyltransferase 2)
- CPT1B (carnitine palmitoyltransferase 1B)
- PNLIPRP2 (pancreatic lipase related protein 2 (gene/pseudogene))
- CD36 (CD36 molecule (CD36 blood group))
- CEL (carboxyl ester lipase)
- LIPE (lipase E, hormone sensitive type)
- PNPLA3 (patatin like domain 3, 1-acylglycerol-3-phosphate O-acyltransferase)
- APOA4 (apolipoprotein A4)
- APOE (apolipoprotein E)

Gene set: TG(22:4(7Z,10Z,13Z,16Z)/22:6(4Z,7Z,10Z,13Z,16Z,19Z)/18:3(9Z,12Z,15Z))
Link: http://www.hmdb.ca/metabolites/HMDB54894
